Organism: Mus musculus
Source: miEAA, miRTarBase mature

microRNAs (2):
- mmu-miR-223-3p
- mmu-miR-15a-5p

microRNA set: Gm16515
